GO term: folic acid-containing compound biosynthetic process
Species: Bos taurus
Database: Gene Ontology annotations
Description: The chemical reactions and pathways resulting in the formation of folic acid and its derivatives.
Identifier: GO:0009396
Synonyms: folate and derivative biosynthesis; folate and derivative biosynthetic process; folate-containing compound biosynthesis; folate-containing compound biosynthetic process; folic acid and derivative biosynthesis; folic acid and derivative biosynthetic process
Parent terms: is a folic acid-containing compound metabolic process; is a modified amino acid biosynthetic process; is a pteridine-containing compound biosynthetic process
Child terms with annotated genes: tetrahydrofolate biosynthetic process (9); tetrahydrofolylpolyglutamate biosynthetic process (1)
Aspect: biological process
Evidence codes: IEA electronic annotation

Genes annotated directly (1):
- FPGS (folylpolyglutamate synthase): involved in, IEA

Further genes annotated to more specific terms (9):
DHFR GCH1 MTHFD1L MTHFD2 MTHFD2L MTHFR SHMT1 SHMT2 SLC46A1
